Organism: Rattus norvegicus
Source: Enrichr library MoTrPAC 2023
Set type: genes responding to endurance training in rat tissues
Resource: https://motrpac-data.org/

Up-regulated or higher (16):
AABR07016428.1 Atp1a3 Ccng1 Ccpg1 Cxcl11 Dcun1d2 Dr1 Eno3 Fbxo31 Gdf1 Hspb6 Ivns1abp Mboat7 Pkm Rilpl1 Scp2

Gene list: T58-Heart Male 1W
